Gene set: GOBP_REGULATION_OF_PIGMENTATION
Species: Homo sapiens
Database: MSigDB 2026.2.Hs, GO biological process
Description: regulation of pigmentation
Exact source: GO:0120305

Members (6):
ZEB2 BLOC1S6 HPS4 TPCN2 VPS33A BLOC1S5
